fructose-bisphosphate aldolase activity
Saccharomyces cerevisiae S288C, Gene Ontology annotations

Catalysis of the reaction: beta-D-fructose 1,6-bisphosphate = D-glyceraldehyde 3-phosphate + dihydroxyacetone phosphate.

Identifier: GO:0004332
Parent terms: is a aldehyde-lyase activity
Aspect: molecular function
Evidence codes: IBA biological aspect of ancestor; IDA direct assay; IEA electronic annotation; IMP mutant phenotype; RCA reviewed computational analysis

Genes annotated directly (1):
- FBA1 (fructose-bisphosphate aldolase FBA1): enables, IDA PMID:2647491; IMP PMID:2647491; IMP PMID:8435847; IEA; 4 more
